# ZNF577 (zinc finger protein 577)

Organism: Homo sapiens
Source: ChEA3 tissue library, adipose
Content: genes co-expressed with the factor in samples of this tissue

Co-expressed genes (300):
DYNLT2, TRIM45, FGF12, ZNF84, ATP6V1C2, PPWD1, USF1, THOC1, AC074141.3, RPL32P3, MASP2, NR2C1, LTB4R, CNTD1, ANAPC4, PPP4R1L, DSTNP1, CCNDBP1, ZNF662, ZMAT1, CARD8, PPIE, CCDC14, ZNF449, FMR1,
BTNL8, ERCC5, FTOP1, LRRCC1, LIN52, RBMXP4, DPY19L2, ICA1L, ZNF224, CCDC170, CTD-2521M24.13, USPL1, SLC25A27, IQCK, TMBIM4, RIT1, UBE2D4, POLI, LSMEM1, ABC7-42418200C9.1, NFE2L3P1, AC009948.7, CENPUP2, SLTM, RP11-179A10.2,
RP5-928E24.4, MKI67P1, SNRPA1, TIA1, NRBF2P5, ZNF547, EEF1A1P31, RP11-488L18.4, SEC63P2, RP11-349G13.3, AC008686.1, KRTAP5-4, RP11-375N9.2, HTATSF1P1, RWDD3, RNF146, AOC1, CBX1P2, TGDS, SLC35G3, CH507-42P11.1, MTRF1LP2, OR4F6, TBC1D3JP, AC005752.10,
MDGA2, NLGN3, SLC13A1, RP11-159K7.1, RP3-455H14.1, DNAJC19P1, STK33P1, OR7E21P, OR7E148P, UBE2V1P9, HMGN1P30, RP11-603J24.7, PHF5AP1, CCNL2P1, PRAMEF17, CYP51A1P2, PCDHA13, RP4-673D20.6, RP11-694O4.1, PTGES3P3, OR7E55P, YBX2P1, AP000357.4, ZNF83, RPL6P2,
RP11-109N23.5, RP11-451G4.2, RP11-567O18.1, IL1RAPL1, RP11-525E9.1, CRYGS, AANAT, SMIM18, THRAP3P1, GBA3, USP27X, SH3TC2, RP11-356C4.6, NEUROD1, ETNK1, ARGLU1, RP11-680E19.1, PCMTD2, RP3-347M6.2, CRB1, TMEM121B, NEK3, MS4A2, ADNP, BRD7P1,
TUBBP2, SRSF8, DCUN1D4, ABCD4, Z69890.1, NIFKP4, WDSUB1, TPT1P4, TNRC18P3, STX3, CCR6, DDX59, RPL7P10, TADA1, WI2-89927D4.1, AC140076.1, PTBP2, ASB14, GP1BA, ABC13-47656900H15.1, NMI, LMO3, NOL4, MIP, ODR4,
RP1-179N16.3, RP11-423E7.1, THUMPD1, UBTFL11, RPS4XP13, KRR1, HAUS3, MEIOSIN, GPBP1L1, TTC14, RCOR3, ZNF204P, SMAD9, KB-1980E6.2, ZNG1E, LRRC19, POLG2, AC138517.6, MIX23, ATG14, TAS2R3, GOLGA8N, CCNC, C17orf67, CTD-2017C7.3,
EPHX4, LUC7L3, RP11-820K3.2, RP11-548H18.2, C10orf67, TUBE1, ZRANB2, CTB-60B18.10, PRIMPOL, UNC93B3, CEP57, JRKL, RP11-484L7.1, RP11-47F1.1, STPG2, PHF10, CLC, ANKRD46, BIRC7, C11orf58, RP11-72K17.1, MEAF6, ZNF285, BROX, STAG2,
POU2F3, OTUD4P1, GSAP, SERBP1P5, C9orf78, RPS7P1, NUCLEOLINP1, TBC1D15, ZNF615, RPS13P2, ANKRD29, CFAP107, KRT18P5, GNAQ, OPRK1, ANKRD10, EEF1A1P33, EPM2AIP1, C1orf174, PAXBP1, CLK1, SRSF11, RP11-147I3.1, RIMKLB, ZRSR2,
LPAR6, GPR171, POLR3F, ZDHHC17, BCORP1, RP11-571F15.3, FAM74A4, RBM17, MTF2, AC069282.6, OFD1, ZNF10, LUC7L2, RAB3C, ZNF333, PNISR, FTH1P11, TAGLN2P1, XPA, DMTF1, FANCL, NOVA1, FBXO3, AL031664.1, NKX3-1,
TMEM50B, ALG1L1P, FAM76A, DSC2, KCTD9P1, PLSCR4, RP1-34L19.1, AC083899.1, HARS2, CCNT2, ZNF540, ZNF514, LDAF1, TSPAN12, RSKR, CBR4, PSMC1P2, RBM6, WBP2NL, AP004289.2, GOLGA8J, MFSD8, AMY2B, ABCA11P, CALCOCO2,
ZNF836, ADD2, ZNF658, MTERF2, DAW1, RBM22P2, CDRT4, ZNF700, ADRB1, MTCO3P11, SENP7, UBA5, PJVK, TTC39C, YTHDC1, SWT1, C1orf52, TPI1P1, CD3G, SLU7, ZNF680, CTSO, PPIL4, VSIG10, GATAD1
